Myoepithelial cell, Endometrium
Mus musculus, CellMarker 2.0

Cell Ontology: CL:0000185
Papers: Neurturin-containing laminin matrices support innervated branching epithelium from adult epithelial salispheres. Biomaterials 2019 (PMID 31200143)
Tissue: Endometrium
Condition: normal

Marker genes (4):
- Krt5 (keratin 5): experiment (PMID 31200143)
- αSMA: experiment (PMID 31200143)
- Krt14 (keratin 14): experiment (PMID 31200143)
- Acta2 (actin alpha 2, smooth muscle, aorta): experiment (PMID 31200143)
